# ventricular zone neuroblast division

Organism: Xenopus tropicalis
Source: Gene Ontology annotations
Aspect: biological process
Evidence codes: IBA biological aspect of ancestor

The proliferation of neuroblasts in the ventricular zone of the cerebral cortex. The neuronal progenitors of these cells will migrate radially.

Genes annotated directly (1):
- dct (dopachrome tautomerase): involved in, IBA

Identifier: GO:0021847
Synonyms: neuroblast division in ventricular zone
Parent terms: is a forebrain ventricular zone progenitor cell division; is a forebrain neuroblast division
